Organism: Danio rerio
Source: Gene Ontology annotations
Aspect: cellular component
Evidence codes: IBA biological aspect of ancestor; IEA electronic annotation

Genes annotated directly (3):
- dlg3 (discs large MAGUK scaffold protein 3): located in, IEA
- dlg4a (discs large MAGUK scaffold protein 4a): located in, IEA
- si:ch211-176g13.8 (si:ch211-176g13.8): is active in, IBA

Genes annotated directly: is active in, IBA | located in, IEA (4):
- dlg1a (discs large MAGUK scaffold protein 1a)
- dlg2 (discs large MAGUK scaffold protein 2)
- dlg1b (discs large MAGUK scaffold protein 1b)
- dlg4b (discs large MAGUK scaffold protein 4b)

Further genes annotated to more specific terms (1):
- bloc1s6 (biogenesis of lysosomal organelles complex 1 subunit 6)

GO term: neuromuscular junction
The junction between the axon of a motor neuron and a muscle fiber. In response to the arrival of action potentials, the presynaptic button releases molecules of neurotransmitters into the synaptic cleft. These diffuse across the cleft and transmit the signal to the postsynaptic membrane of the muscle fiber, leading to a change in post-synaptic potential.
Identifier: GO:0031594
Parent terms: is a synapse
Child terms with annotated genes: postsynapse of neuromuscular junction (1)
